Organism: Rattus norvegicus
Source: Rat Genome Database disease ontology annotations
Evidence codes: ISO sequence orthology; ISS sequence or structural similarity

Genes annotated directly (13):
- Aars1 (alanyl-tRNA synthetase 1): ISO from ClinVar PMID:25741868
- Clpb (ClpB family mitochondrial disaggregase): ISO from ClinVar
- Cp (ceruloplasmin): ISO from ClinVar PMID:16199547
- Dnase1l3 (deoxyribonuclease 1L3): ISO from ClinVar PMID:25741868
- Dnm2 (dynamin 2): ISS from MouseDO
- Fas (Fas cell surface death receptor): ISO from ClinVar PMID:25741868
- Myo15a (myosin XVA): ISO from ClinVar PMID:17546645
- Ryr1 (ryanodine receptor 1): ISO from ClinVar PMID:23919265
- Tmprss6 (transmembrane serine protease 6): ISO from CTD; ISO from OMIM; ISO from ClinVar PMID:16199547
- Trrap (transformation/transcription domain-associated protein): ISO from ClinVar PMID:25741868
- Tubb5 (tubulin, beta 5 class I): ISO from ClinVar PMID:25741868
- Tyr (tyrosinase): ISO from ClinVar PMID:19865097
- Yars1 (tyrosyl-tRNA synthetase 1): ISO from ClinVar PMID:25741868

Further genes annotated to more specific terms (174):
Aars2 Abcb7 Abcc6 Acta1 Adamts3 Alad Alas2 Alb Apob Apoe App Arid1a Arid1b Arsa Arsl Ascc1 Atp7a Atrx Bcl11a C1qa Cacna1h Cad Calcrl Calr Cbl
Ccbe1 Cdan1 Cdc42 Cdk13 Cfb Cftr Chrna1 Cln5 Col17a1 Col1a1 Crp Cryba1 Cst3 Ctsa Cul4b Dhcr24 Dhodh Dnah14 Echs1 Ehbp1l1 Ephb4 Epo F7 Fcgr2a Fen1
Flt4 Flvcr1 Fn1 Foxc2 Foxp3 Fzd6 Galnt14 Gata1 Gba1 Gdf15 Gh1 Gldc Gldn Glrx5 Gnb2 Gpx1 Gsr Gstm1 Gstt1 Gusb Hamp Hba-a1 Hba-a2 Hba-a3 Hbb-b1
Hbb-b2 Hbb-bs Hbg1 Hbs1l Hcfc1 Hfe Hp Hras Hscb Hspa9 Igfbp3 Il1a Il1b Il6 Ins2 Ireb2 Irx5 Itga2 Kat5 Kel Kif19 Klf1 Kras Lars2 Lbr
Lcn2 Lrp2 Lztr1 Mb Mdfic Mgat2 Mocs3 Mpo mt-Atp6 mt-Co1 Mybphl Myo18a Myom1 Myrf Neb Neu1 Nkx2-5 Notch2 Nsd1 Pafah1b1 Piezo1 Pjvk Pla2g6 Pon1 Ppp1r15a
Prkar1a Prpf19 Pten Ptpn11 Pus1 Rapsn Rit1 Rnu6atac Rock2 RT1-Bb Ryr3 Sec23b Serpina11 Sftpa1 Shoc2 Slc11a2 Slc12a1 Slc14a1 Slc17a5 Slc19a2 Slc25a38 Slc26a3 Slc29a3 Slc4a1 Smarcb1
Sod1 Sod2 Sos1 Sox5 Steap3 Sufu Svopl Tert Tf Tfr2 Tfrc Thsd1 Tk2 Tnf Tnnt2 Trio Trnt1 Ubn1 Ugt1a1 Umps Unc93b1 Vps13d Wdr44 Yars2

Disease: microcytic anemia
An anemia that is characterized by a low normal mean corpuscular volume (MCV) (less than 80 fL) and is defined by the presence of small, often hypochromic, red blood cells in a peripheral blood smear.
Identifier: DOID:11252
Synonyms: Anemia, Hypochromic Microcytic, with Defect in Iron Metabolism; IRIDA; Iron-Handling Disorder, Hereditary; Iron-Refractory Iron Deficiency Anemia; Pseudo-Iron-Deficiency Anemia; TMPRSS6-RELATED CONDITION
Parent terms: is a anemia
Child terms with annotated genes: hypochromic microcytic anemia (45); thalassemia (120); hemolytic disease of the fetus (82); sideroblastic anemia (20); NEURODEGENERATION, EARLY-ONSET, WITH CHOREOATHETOID MOVEMENTS AND MICROCYTIC ANEMIA (1)
